Organism: Drosophila melanogaster
Source: FlyEnrichr library GO Biological Process 2018
Set type: genes annotated to a Gene Ontology biological process

Genes (38):
Utx, Set2, wds, Su(var)3-9, Rbbp5, ash2, Pa1, Set1, vig2, trr, trx, esc, Hmt4-20, G9a, Dpy-30L1, Ncoa6, ash1, BEAF-32, escl, Mnn1, nej, Rtf1, Wdr82, CG33060, Ptip,
SmydA-8, Hcf, NSD, Sbf, gpp, Lpt, Smyd5, CG14282, CG10931, egg, Cfp1, Dpy-30L2, E(z)

Gene list: histone lysine methylation (GO:0034968)
